# PARP16

Organism: Homo sapiens
Source: Enrichr library BioPlex 2017
Set type: proteins that physically interact with the named protein or belong to its complex
Resource: http://bioplex.hms.harvard.edu/

Genes (11):
- B3GALNT2 (beta-1,3-N-acetylgalactosaminyltransferase 2)
- COG1 (component of oligomeric golgi complex 1)
- COG5 (component of oligomeric golgi complex 5)
- COG6 (component of oligomeric golgi complex 6)
- LRP5 (LDL receptor related protein 5)
- LRP6 (LDL receptor related protein 6)
- MDN1 (midasin AAA ATPase 1)
- NEDD1 (NEDD1 gamma-tubulin ring complex targeting factor)
- RAI14 (retinoic acid induced 14)
- UBE4A (ubiquitination factor E4A)
- VWA8 (von Willebrand factor A domain containing 8)
